metabolizer
Homo sapiens, Harmonizome dataset GeneRIF Biological Term Annotations

Set type: biological term
Association: gene-biological term associations from literature-supported statements describing functions of genes
Measurement: association by literature curation

Genes (9):
CDA, CYP2A6, CYP2B6, CYP2C19, CYP2C9, CYP2D6, CYP3A4, NR1I3, UGT1A9
